Gene list: cellular response to alkaloid
Species: Homo sapiens
Database: Harmonizome dataset GO Biological Process Annotations 2023
Description: Any process that results in a change in state or activity of a cell (in terms of movement, secretion, enzyme production, gene expression, etc.) as a result of an alkaloid stimulus. Alkaloids are a large group of nitrogenous substances found in naturally in plants, many of which have extracts that are pharmacologically active. (Gene Ontology, GO_0071312)
Link: http://amigo.geneontology.org/amigo/term/GO_0071312
Set type: biological process
Association: gene-biological process associations from curated gene annotations
Measurement: association by literature curation

Genes (18):
CASP3, GSTM2, RAD51, MTRNR2L5, RYR2, TGM2, CASP7, TRPV1, CASP6, CASQ2, BLM, SPIDR, SLC8A1, RYR1, CACNA1S, CRHBP, RYR3, HTR1B
